Organism: Mus musculus
Source: miEAA, miRWalk GO mature

microRNAs (1):
- mmu-miR-122-5p

microRNA set: GO0031727 ccr2 chemokine receptor binding
